# KMT2D (lysine methyltransferase 2D)

Organism: Homo sapiens
Source: GTRD 20.06
Method: at least one ChIP-seq meta-cluster of the factor in the promoter, -1000 to +100 bp from the transcription start site

Bound genes (937):
EPB41L2, BX284668.6, ATP5MC3, DNAAF5, PLEKHF1, WSB2, HOMEZ, AC009120.5, PALMD, BRD2, ENSG00000260657, MRPL54, AC108751.4, FLG-AS1, COL6A2, XPO5, GHET1, LINC01919, RHBDF1, GREB1, TRIP11, TKT, SMU1, ENSG00000283189, FMN1,
RPL30P3, TXNRD1-AS1, HBP1, AC110285.6, UNC93B1, AC079305.1, AC103591.3, EHD1, NSMAF, TRIB3, UBE4B, SGK1, ANKRD11, HNRNPD, MANBAL, POLDIP3, POTEH, CLEC4OP, ACTN1, FAM135A, RNU4ATAC, MYH9, BAIAP2, RNU6-100P, DST,
RIMKLB, SERPINB13, PRKCD, RAPGEFL1, EIF4A1, B4GALT6, EHF, LINC00993, AC108097.1, ZNF76, CCDC85C, TOR1A, CCR3, DCLK1, HTR5A, EFNA1, LINC01962, ENSG00000176510, TXNRD2, LOC105369167, LINC01920, AL360012.1, XKR8, ANKRD22, RNU4-2,
LOC101928008, ANK2, ENSG00000263370, ARNT, HSD17B6, AC124861.1, PALS1, MALAT1, ENSG00000227702, TBC1D22A, RAC1, PHF19, TBL1XR1, ATP2C1, MIR2117HG, ENSG00000228481, ENSG00000141858, MPZL2, SLC12A1, SNHG3, PHYHIP, ERFE, SEM1, NAV2, TRAJ7,
ARNT2, KCNH2, ENSG00000250299, ENSG00000263963, RAB40AL, OVOL1, MIR4999, CD36, ADD3, MIR4521, VTRNA1-1, ICAM4, ENSG00000237705, TMPO-AS1, AC010201.1, HEATR3, ENSG00000198106, CPVL, SEPTIN9, SEMA4B, NPAS1, TLE4, MAP3K4, NAV1, ATG4C,
ENSG00000148362, PTGS2, ENSG00000214900, CSNK1E, EAF2, ENSG00000240875, MYH9-DT, WDR74, LPP, MED24, LINC01932, USP34, SLC25A44, PPM1L, AC079760.1, ADGRB3, TIA1, CDH23, AC006947.1, YTHDF2, CAPN1, ERCC4, TMEM105, RNU12, AC110285.5,
GABARAPL2, FBXW5, CHILL1, ZNF362, LTBP3, LOC93429, BAP1, MRPS31P5, ENSG00000266302, ZNF638, AADACP1, RNU6-1245P, FAM149B1, ARHGAP32, ZFP62, CDHR2, AC126696.1, COL7A1, GNG7, MORF4L1, CHMP6, TXNL1, GATAD2B, LINC01671, FASTKD5,
AP2A1, TPST2, SLC48A1, RPS29, ACTR3-AS1, RNA5SP402, UXT, TRAF7, ENSG00000137843, H3C9P, PHACTR4, C15orf62, ERP27, LOC105372710, RPS7P1, BARHL1, ATP8B1, SSBP2, GHITM, SIPA1L1, SLC2A1, LRRFIP2, PPP1R37, C2orf42, LINC02984,
ENSG00000237352, DUSP6, TENM4-AS1, PLEKHG1, RNU6-925P, AC124276.1, SLC44A2, RPRD1A, LRRC28, SMARCD2, ENSG00000261635, DNAJB4, ENSG00000244167, PRR15, ZNF839, RN7SKP192, ENO3, ENSG00000230021, MIDN, MIR5684, COA1, SH3PXD2A-AS1, FAM13A, AL121759.1, FLNA,
STK25, AC005256.1, FAT3, USP34-DT, AC087239.1, CSTA, GPC1, LINC02098, RNVU1-27, CLDN6, MIR203A, RPL32P30, DOK7, STAG2, PLXNA3, NRF1, CORO1C, SLC46A1, SRSF3, GSTA4, SYT8, ETV4, EPB41L4A, DDX60, ENSG00000279029,
LOC124902629, ENSG00000272677, CCNE1, ENSG00000277188, AP2A2, AC099541.1, ENSG00000242770, MPG, GABRE, ENSG00000231566, ENSG00000270856, AC006159.2, EPDR1, AC008735.1, RNVU1-21, ENSG00000266978, DBI, AL021578.1, ANKRD2, ENSG00000260443, VPS72, EMC4, AC009088.3, ZBTB20, RNF43,
ENSG00000228261, AC135178.4, RNF24, MLLT1, AC092265.1, HAP1, SACK1B, KRT8, ACSL4, AL161937.1, MFGE8, AC078846.1, TMEM214, PATJ, PRKCE, ABCA10, MIR7-3HG, RNVU1-6, MVB12A, ABCB5, LONRF3, MDFI, OR7A5, ENSG00000232412, MYCBPAP,
LTA4H, KRABD3, DYNLL1, PTPRF, ENSG00000228782, AC027801.1, LINC02846, COTL1, GARNL3, GDF15, DAG1, GTPBP3, AC019197.1, ENSG00000279320, APBA3, NCOA7, SH3PXD2B, KAT6A, S100A12, KRABD2, VPS53, LINC02709, NAA38, ITGA3, VTRNA1-3,
SH3RF2, SLC35F2, TINAGL1, TTK, KNL1, MINDY1, YAP1, C8G, AC127522.1, SSBP3, BRWD1, ENSG00000233933, RNF217, SPATS1, ATF7IP2, PHLDB2, ZBTB7C, MYOT, AKAP6, AC245014.3, ENSG00000255568, LINC01133, TMEM127, HMGN4, RNU5B-1,
ENSG00000230165, MEGF10, ARHGAP24, AC010319.3, NRP1, PROSER2-AS1, CXADR, TMPRSS4, MDM4, NICN1, NMRAL1, LFNG, DAAM1, TNFAIP3, RABEPK, RANBP1, ENSG00000283234, RCC1, AL358781.1, SLPI, ATXN10, FRMPD2, AJ003147.1, ILF2, CTNNBIP1,
HOPX, RNU6ATAC32P, LINC02205, CLCA4, PIP4P2, MTA3, UBE2V2, LINC00240, PLOD2, ENSG00000253784, ENSG00000255968, ENSG00000277013, PMVK, INPPL1, ENSG00000258793, USP3, WWTR1, PRSS22, AC091820.2, C1RL, SERPINF1, NDST1, CFAP418, CAPS2, RAPGEF5,
CLPP, LIMS1, RBBP8, ERCC1, AC254633.1, SYTL1, SSBP3P5, SIL1, TSPAN1, ZBED6, PLEC, RFX2, COQ8B, ICMT, CASP4, TMEM253, BEX2, ENSG00000269014, NDUFAF5, AC093620.1, MIR5087, EEF1A1, RNU6-380P, SLC1A4, MYNN,
PGK1, VIPR2, MBNL3, CNIH3, ITGB5, MYO18B, CTXN2, PCCB, NPIPB8, SAA1, RGMA, ENSG00000280365, SRP68, AC245041.2, ENSG00000257953, PIWIL2, HIVEP1, UBA1, PCDH9, UBE2E3, SMAD3-AS1, TRIB1, DERA, ALDH3B2, TRIM29,
ENSG00000271395, YBX3, ENSG00000236153, C2orf76, CD82, NABP1, ENSG00000233396, HRH1, LINC01513, NDUFS4, SOX6, COMT, ENSG00000226965, AL138760.1, SPRY1, SLC25A6, MRPL35, LINC02868, TRAF4, ENSG00000250929, ABCC3, PPAN-P2RY11, LOC124900275, ENSG00000273272, IQANK1,
RAB3IP, IL40, OR9G1, PINLYP, SPMAP2, IGF2BP3, ANG, ENSG00000219926, RNU4-1, HSD17B3, ARHGEF9, WDPCP, KMT2A, MCC, BCL3, RNF214, PDCL, AC135371.1, HR, TFEB, ELF4, AC027575.2, LIMA1, MIR7-3, SEMA3F,
ENSG00000273129, SCNN1A, ENSG00000242147, AL353651.1, RIC3, RNVU1-14, NECTIN4, GADD45GIP1, CUEDC1, LOC102723834, VGF, ENSG00000215878, FNDC11, PHLDB1, KMT2D, ANXA8L1, PSMB3, NREP, MACROD2, ENSG00000219993, DHRS3, MTA2, NCAM2, PIK3CA, ENSG00000271332,
RRAS2, AC016831.1, CROCC, TASOR2, SPIN1, ENSG00000273721, TJAP1, ZC3H12A, DLC1, AMOTL1, PLEKHG4, RNASE4, PLEKHG3, TMPRSS11F, ENSG00000204709, PTPN11, RFFL, AC044839.2, ENSG00000273784, CCDC144A, RPA3, ENSG00000230457, HPS1, ADGRB2, SMAD7,
AC084346.1, PRUNE1, RBM39, LEMD1, LINC01275, EPCAM, AC006449.6, NIBAN2, USP40, UBOX5, SLC44A1, PTPA, Z93241.1, MIR4492, IGSF9, E2F7, UGT1A6, AL161640.1, ATP1A1, RPL37A, TYW1, EML2, FMO9P, EIF5A2, VAC14,
DIS3L2, ENSG00000126861, SPATA12, MR1, SMAD6, KRT5, AL137802.2, SNCG, RHOBTB2, CSAD, PRKCH, AK4, ENSG00000270605, AC004223.2, MIR3649, MGAT1, ENSG00000277981, EDEM1, HNRNPU, GSE1, BX322234.2, DNAJB2, MEIS2, ENSG00000188365, KDSR,
PCDH1, EHD2, AC006483.2, PPAN, TNIP1, PTMA, AL139246.4, RPS13P6, PCF11, SCAMP4, KRT7, PTPN9, ACTR3B, LOC124903956, ENSG00000259235, NLRX1, EGFR, CABLES2, PITPNM1, ZNF219, APCDD1L, OSGIN2, RETREG3, LAMTOR3, PKM,
HM13, SPTBN2, ADAD2-AS1, LINC01503, XXYLT1, SLC37A2, FAM193A, EVPLL, RXRA, AC245014.1, TESMIN, CKAP2, ENSG00000256004, TRIOBP, SPAG4, AK5, ZFAT, RGS20, PNRC1, TMEM200B, LINC01350, KLK9, ENSG00000225720, ZNF746, SOCS5,
ZMYND8, RFX1, GRHL3, TP53, CTSD, LINC01144, TCEANC2, ZNF184, SAP30BP-AS1, SACK1A, ENSG00000273015, CXXC4, LINC01758, NDUFS7, ADAM10, ENSG00000263293, ENSG00000237775, EXTL3, AL683887.1, RNY1, PPP2R5A, ARHGEF19, TRAPPC8, HMOX2, HRCT1,
TGFBI, PRIM1, DHODH, KLK6, ENSG00000279774, SFTA1P, TMBIM6, ENSG00000261348, MFAP5, MEMO1, ZBTB17, ENSG00000280362, WDR26, ENSG00000162840, ENSG00000278029, HK1, PBX1, SCAT8, RNU5A-1, AL034376.2, RDH10, FBXO27, XRCC1, RPL31P43, AC144450.1,
LINC02739, AC090409.1, UXT-AS1, FAM8A1, RBIS, SBDS, NANOS3, PTAFR, ATP2A2, LINC03033, ENSG00000279521, AL353803.4, KATNBL1P5, ZNF395, PPARGC1A, S100A11, HCAR2, DIAPH1, ALDH16A1, ENSG00000250222, ENSG00000254678, C19orf25, RAB11B, FAM76A, TNRC18,
PCSK7, LOC105369908, DOT1L, VANGL2, RBM17, PLXNB2, CLN6, BAG3, TRABD, LAMA3, ITPR2, TRMT9B, DELEC1, AC096920.1, RNU6-1, AC073530.1, AC108136.1, LZTS2, CTPS1, POU2F3, LOC284788, DNMBP, VWC2L, DAGLB, FRMD4B,
IKBKB-DT, MTND5P11, VWA7, ENSG00000281676, ENSG00000234647, AGPS, LOC105371773, STX19, ENSG00000280032, NFKBIA, ENSG00000228236, UNC13D, TBL1X, CYB5R1, ENSG00000269019, CIMAP2, HEXIM1, HJV, CCNL1, RAD23B, RNA5SP334, RNU6-263P, AKIRIN1, PFAS, SRRM3,
LUARIS, AC084018.2, SMAD3, CDK5RAP2, CUL3, CLASP1, CASTOR1, MCF2L2, CAPN8, ZNF280C, BAZ2B, CHEK2, TRPV3, ENSG00000232494, LRP5L, MYL12B, GTF2H4, WNT10A, CD83, CCDC92B, TRMT2A, ENSG00000259003, HRAS, MAL2, AL627171.1,
HIVEP2, ENSG00000249786, ABHD17C, LINC01704, TMEM40, ASCC2, FRAT2, RPL35AP, LINC01623, GRSF1, SNORA48, PLD1, ADAT3, XDH, SBNO2, ENSG00000227438, ENSG00000269741, USP31, SNAP25-AS1, DDR1, LINC01229, FHOD3, ENSG00000229647, CCAR2, TSKU,
KCTD1, TTI2, SUN1, LINC01531, THOC7, CFDP1, IFRD1, ENSG00000242358, RPS5, NEAT1, LOC124902062, AC011518.1, CCM2, FAM222A, GAD1, MPIG6B, ENSG00000264057, TYSND1, AJUBA, SNUPN, RNU11, AQP10, PLEKHG2, ADAM28, HOXA4,
AL357033.3, ENSG00000257488, ESCO1, ENSG00000254333, DLGAP1-AS6, RMI1, RCOR3, ZFAND6, CST9LP2, CDC42EP1, PDHX, THADA, ARPP19, SLC60A1, ENSG00000228917, SSH3, RBBP8NL, TMBIM1, SQSTM1, ENSG00000263934, GPR141, DOCK7, FOXO3, ESRG, SYNCRIP,
RNF39, LINC00112, ARRDC1, TIPARP, VARS2, HEBP2, PYM1, GNA15-DT, ENSG00000229473, EIF2S3, ENSG00000250332, PPIA, RICTOR, HOMER3, RSU1, TIGD2, MTUS1, KCNG3, LINC00479, TJP2, TTLL11-IT1, ENSG00000267174, S100A2, STAU2-AS1, RNA5SP354,
CA13, ANKFY1, LOC124904154, EPGN, ENSG00000188280, LINC02541, FAT1, NXN, BMI1, ENSG00000214289, HHAT, EYS, ENSG00000196205, AXL, IFI16, ANXA8, AC074286.1, NFE2L2, PLB1, ABCB9, WNT5B, USP22, BMP1, LRRC7, HNRNPK,
ENSG00000229167, AC010761.2, CBX3, AJ003147.2, ENSG00000267446, PDCL3, AL023881.1, RHOBTB3, RNA5SP60, NDUFV2, CCNT1, TMEM95
